Organism: Mus musculus
Source: Alliance of Genome Resources disease annotations
Evidence codes: IEA electronic annotation; TAS traceable author statement

Associated genes (3):
- Aqp4 (aquaporin 4): implicated via orthology, IEA based on AQP4 (Hsa)
- Gprc5b (G protein-coupled receptor, family C, group 5, member B): implicated via orthology, IEA based on GPRC5B (Hsa)
- Hepacam (hepatocyte cell adhesion molecule): implicated, TAS (Hepacam<tm1Vlcg>) PMID:28695146

Further genes annotated to more specific terms (1):
- Mlc1

Disease: megalencephalic leukoencephalopathy with subcortical cysts
A leukodystorphy characterized by infantile-onset macrocephaly, often with mild neurologic signs at presentation (such as mild motor delay), which worse with time, leading to poor ambulation, falls, ataxia, spasticity, increasing seizures and cognitive decline.
Identifier: DOID:0080315
Synonyms: infantile leukoencephalopathy and megalencephaly; leukoencephalopathy with swelling and a discrepantly mild course; leukoencephalopathy with swelling and cysts; LVM; megalencephalic leukodystrophy megalencephaly-cystic leukodystorphy syndrome; megalencephaly-cystic leukodystrophy
Parent terms: is a leukodystrophy; is a Cysts; is a Hereditary Central Nervous System Demyelinating Diseases
Child terms with annotated genes: megalencephalic leukoencephalopathy with subcortical cysts 1 (1); megalencephalic leukoencephalopathy with subcortical cysts 2B (1); megalencephalic leukoencephalopathy with subcortical cysts 2A (1)
